Organism: Canis lupus familiaris
Source: Gene Ontology annotations
Aspect: cellular component
Evidence codes: IBA biological aspect of ancestor; IEA electronic annotation

Genes annotated directly: located in, IEA (9):
- P18466
- DLA-79 (MHC class Ib)
- PKD2 (polycystin 2, transient receptor potential cation channel)
- SPPL2A (signal peptide peptidase like 2A)
- A0A8I3RZ11
- A0A8I3NRG2
- DLA88 (MHC class I DLA-88)
- LOC119876868 (DLA class I histocompatibility antigen, A9/A9 alpha chain-like)
- DLA-12 (MHC class I DLA-12)

Genes annotated directly: is active in, IBA | located in, IEA (4):
SPPL3 SPPL2C HM13 SPPL2B

GO term: lumenal side of endoplasmic reticulum membrane
The leaflet of the endoplasmic reticulum membrane that faces the lumen, including any protein embedded in, attached to, or peripherally associated with it.
Identifier: GO:0098553
Parent terms: is a lumenal side of membrane; part of endoplasmic reticulum membrane
